# ELFN1

Organism: Homo sapiens
Source: miEAA, miRTarBase mature

microRNAs (8):
hsa-miR-3911 hsa-miR-147a hsa-miR-4800-5p hsa-miR-3138 hsa-miR-6867-5p hsa-miR-574-5p hsa-miR-644a hsa-miR-6767-3p
